extrinsic apoptotic signaling pathway in absence of ligand (GO:0097192)
Homo sapiens, miEAA, GO Annotations indirect mature

microRNAs (517):
hsa-let-7a-2-3p, hsa-let-7a-3p, hsa-let-7a-5p, hsa-let-7b-3p, hsa-let-7b-5p, hsa-let-7c-5p, hsa-let-7f-1-3p, hsa-let-7f-2-3p, hsa-let-7g-3p, hsa-let-7g-5p, hsa-miR-1-3p, hsa-miR-101-3p, hsa-miR-103a-3p, hsa-miR-106a-5p, hsa-miR-106b-5p, hsa-miR-1185-1-3p, hsa-miR-1185-2-3p, hsa-miR-1207-5p, hsa-miR-122-5p, hsa-miR-1227-3p, hsa-miR-1228-3p, hsa-miR-1233-5p, hsa-miR-1245b-3p, hsa-miR-1246, hsa-miR-1249-5p,
hsa-miR-1251-5p, hsa-miR-1252-3p, hsa-miR-1257, hsa-miR-125a-5p, hsa-miR-125b-2-3p, hsa-miR-125b-5p, hsa-miR-126-3p, hsa-miR-1264, hsa-miR-1265, hsa-miR-1272, hsa-miR-1273h-5p, hsa-miR-1276, hsa-miR-1277-5p, hsa-miR-128-3p, hsa-miR-1284, hsa-miR-1287-3p, hsa-miR-1289, hsa-miR-129-1-3p, hsa-miR-129-2-3p, hsa-miR-1296-5p, hsa-miR-1297, hsa-miR-130b-3p, hsa-miR-1321, hsa-miR-133a-3p, hsa-miR-133b,
hsa-miR-135a-5p, hsa-miR-136-5p, hsa-miR-139-5p, hsa-miR-141-3p, hsa-miR-142-3p, hsa-miR-143-3p, hsa-miR-143-5p, hsa-miR-144-3p, hsa-miR-1469, hsa-miR-146a-5p, hsa-miR-148a-3p, hsa-miR-148b-3p, hsa-miR-148b-5p, hsa-miR-149-3p, hsa-miR-149-5p, hsa-miR-151a-3p, hsa-miR-153-3p, hsa-miR-155-5p, hsa-miR-15a-3p, hsa-miR-15a-5p, hsa-miR-15b-5p, hsa-miR-16-1-3p, hsa-miR-16-5p, hsa-miR-17-5p, hsa-miR-181a-5p,
hsa-miR-181b-5p, hsa-miR-181c-5p, hsa-miR-181d-5p, hsa-miR-182-5p, hsa-miR-183-5p, hsa-miR-184, hsa-miR-186-3p, hsa-miR-186-5p, hsa-miR-18a-5p, hsa-miR-1909-3p, hsa-miR-190a-3p, hsa-miR-190b-5p, hsa-miR-1910-5p, hsa-miR-1913, hsa-miR-1914-3p, hsa-miR-1915-3p, hsa-miR-1915-5p, hsa-miR-192-5p, hsa-miR-193a-3p, hsa-miR-193b-3p, hsa-miR-195-5p, hsa-miR-196a-5p, hsa-miR-196b-5p, hsa-miR-197-5p, hsa-miR-1972,
hsa-miR-1976, hsa-miR-198, hsa-miR-199a-5p, hsa-miR-19a-3p, hsa-miR-19b-3p, hsa-miR-200a-3p, hsa-miR-200b-3p, hsa-miR-200c-3p, hsa-miR-203a-3p, hsa-miR-204-5p, hsa-miR-205-5p, hsa-miR-206, hsa-miR-20a-5p, hsa-miR-20b-3p, hsa-miR-20b-5p, hsa-miR-21-5p, hsa-miR-211-3p, hsa-miR-211-5p, hsa-miR-2113, hsa-miR-214-3p, hsa-miR-215-5p, hsa-miR-218-5p, hsa-miR-219a-2-3p, hsa-miR-219b-3p, hsa-miR-22-3p,
hsa-miR-221-5p, hsa-miR-224-3p, hsa-miR-224-5p, hsa-miR-23a-3p, hsa-miR-23b-3p, hsa-miR-24-2-5p, hsa-miR-24-3p, hsa-miR-25-3p, hsa-miR-26a-1-3p, hsa-miR-26a-5p, hsa-miR-26b-5p, hsa-miR-27a-3p, hsa-miR-298, hsa-miR-29a-3p, hsa-miR-29a-5p, hsa-miR-29b-3p, hsa-miR-29c-3p, hsa-miR-301a-5p, hsa-miR-302a-3p, hsa-miR-302b-3p, hsa-miR-302c-3p, hsa-miR-302d-3p, hsa-miR-302e, hsa-miR-3065-3p, hsa-miR-30a-5p,
hsa-miR-30b-3p, hsa-miR-30b-5p, hsa-miR-30c-1-3p, hsa-miR-30c-2-3p, hsa-miR-30c-5p, hsa-miR-30d-5p, hsa-miR-3120-3p, hsa-miR-3121-3p, hsa-miR-3127-5p, hsa-miR-3132, hsa-miR-3145-5p, hsa-miR-3150b-3p, hsa-miR-3153, hsa-miR-3154, hsa-miR-3165, hsa-miR-3179, hsa-miR-3184-3p, hsa-miR-3184-5p, hsa-miR-32-5p, hsa-miR-320a-3p, hsa-miR-320b, hsa-miR-320c, hsa-miR-320d, hsa-miR-323b-3p, hsa-miR-324-3p,
hsa-miR-326, hsa-miR-331-3p, hsa-miR-335-5p, hsa-miR-339-3p, hsa-miR-33a-3p, hsa-miR-33b-5p, hsa-miR-340-5p, hsa-miR-346, hsa-miR-34a-3p, hsa-miR-34a-5p, hsa-miR-34b-3p, hsa-miR-34b-5p, hsa-miR-34c-5p, hsa-miR-3605-5p, hsa-miR-3606-3p, hsa-miR-3606-5p, hsa-miR-361-3p, hsa-miR-3619-3p, hsa-miR-3622a-3p, hsa-miR-3622b-3p, hsa-miR-363-3p, hsa-miR-363-5p, hsa-miR-3652, hsa-miR-365a-3p, hsa-miR-3662,
hsa-miR-3665, hsa-miR-367-3p, hsa-miR-3671, hsa-miR-3679-3p, hsa-miR-3688-5p, hsa-miR-3689a-3p, hsa-miR-3689b-3p, hsa-miR-3689c, hsa-miR-369-3p, hsa-miR-3690, hsa-miR-371a-5p, hsa-miR-371b-5p, hsa-miR-372-3p, hsa-miR-372-5p, hsa-miR-373-3p, hsa-miR-373-5p, hsa-miR-374a-5p, hsa-miR-374b-5p, hsa-miR-374c-5p, hsa-miR-375-3p, hsa-miR-376c-3p, hsa-miR-377-3p, hsa-miR-378j, hsa-miR-383-3p, hsa-miR-3919,
hsa-miR-3940-3p, hsa-miR-3940-5p, hsa-miR-3943, hsa-miR-409-3p, hsa-miR-409-5p, hsa-miR-410-3p, hsa-miR-412-3p, hsa-miR-421, hsa-miR-423-5p, hsa-miR-425-5p, hsa-miR-4251, hsa-miR-4257, hsa-miR-4270, hsa-miR-4280, hsa-miR-429, hsa-miR-4292, hsa-miR-4293, hsa-miR-4300, hsa-miR-4308, hsa-miR-4310, hsa-miR-4311, hsa-miR-4313, hsa-miR-4323, hsa-miR-4328, hsa-miR-4424,
hsa-miR-4425, hsa-miR-4428, hsa-miR-4429, hsa-miR-4430, hsa-miR-4436b-3p, hsa-miR-4441, hsa-miR-4446-5p, hsa-miR-4450, hsa-miR-4451, hsa-miR-4452, hsa-miR-4457, hsa-miR-4465, hsa-miR-4467, hsa-miR-4468, hsa-miR-4474-5p, hsa-miR-4475, hsa-miR-448, hsa-miR-449a, hsa-miR-449b-3p, hsa-miR-449b-5p, hsa-miR-4505, hsa-miR-4506, hsa-miR-4507, hsa-miR-4510, hsa-miR-451a,
hsa-miR-455-3p, hsa-miR-4632-5p, hsa-miR-4643, hsa-miR-4650-5p, hsa-miR-4651, hsa-miR-4676-5p, hsa-miR-4680-5p, hsa-miR-4685-5p, hsa-miR-4689, hsa-miR-4691-3p, hsa-miR-4694-3p, hsa-miR-4698, hsa-miR-4709-3p, hsa-miR-4710, hsa-miR-4711-5p, hsa-miR-4722-3p, hsa-miR-4724-5p, hsa-miR-4728-5p, hsa-miR-4731-5p, hsa-miR-4732-5p, hsa-miR-4736, hsa-miR-4739, hsa-miR-4749-3p, hsa-miR-4756-5p, hsa-miR-4763-3p,
hsa-miR-4764-5p, hsa-miR-4766-5p, hsa-miR-4773, hsa-miR-4776-5p, hsa-miR-4779, hsa-miR-4784, hsa-miR-4789-5p, hsa-miR-4790-3p, hsa-miR-4804-5p, hsa-miR-484, hsa-miR-491-5p, hsa-miR-494-3p, hsa-miR-495-3p, hsa-miR-497-5p, hsa-miR-5000-5p, hsa-miR-501-5p, hsa-miR-5011-5p, hsa-miR-502-5p, hsa-miR-503-3p, hsa-miR-503-5p, hsa-miR-504-5p, hsa-miR-5089-5p, hsa-miR-512-3p, hsa-miR-512-5p, hsa-miR-513a-3p,
hsa-miR-513c-3p, hsa-miR-518a-5p, hsa-miR-5192, hsa-miR-5193, hsa-miR-5194, hsa-miR-5197-3p, hsa-miR-5197-5p, hsa-miR-519a-3p, hsa-miR-519b-3p, hsa-miR-519c-3p, hsa-miR-519d-3p, hsa-miR-520a-3p, hsa-miR-520a-5p, hsa-miR-520b-3p, hsa-miR-520c-3p, hsa-miR-520d-3p, hsa-miR-520e-3p, hsa-miR-520g-3p, hsa-miR-520h, hsa-miR-522-3p, hsa-miR-525-5p, hsa-miR-526b-3p, hsa-miR-545-5p, hsa-miR-548au-3p, hsa-miR-548c-3p,
hsa-miR-548e-5p, hsa-miR-5586-3p, hsa-miR-5589-5p, hsa-miR-5591-5p, hsa-miR-5682, hsa-miR-5683, hsa-miR-5684, hsa-miR-5688, hsa-miR-5692b, hsa-miR-5692c, hsa-miR-5697, hsa-miR-5701, hsa-miR-575, hsa-miR-5787, hsa-miR-580-3p, hsa-miR-582-5p, hsa-miR-583, hsa-miR-587, hsa-miR-592, hsa-miR-596, hsa-miR-597-5p, hsa-miR-6073, hsa-miR-608, hsa-miR-6081, hsa-miR-6083,
hsa-miR-6090, hsa-miR-6127, hsa-miR-6129, hsa-miR-6130, hsa-miR-6133, hsa-miR-615-3p, hsa-miR-616-5p, hsa-miR-6165, hsa-miR-619-5p, hsa-miR-630, hsa-miR-6499-3p, hsa-miR-6506-5p, hsa-miR-6507-5p, hsa-miR-6508-5p, hsa-miR-655-3p, hsa-miR-657, hsa-miR-660-3p, hsa-miR-661, hsa-miR-6716-5p, hsa-miR-6721-5p, hsa-miR-6722-3p, hsa-miR-6726-5p, hsa-miR-6727-3p, hsa-miR-6732-5p, hsa-miR-6733-5p,
hsa-miR-6734-5p, hsa-miR-6735-5p, hsa-miR-6738-5p, hsa-miR-6739-5p, hsa-miR-6745, hsa-miR-6747-3p, hsa-miR-6749-3p, hsa-miR-6751-5p, hsa-miR-6752-5p, hsa-miR-6753-5p, hsa-miR-6754-3p, hsa-miR-6754-5p, hsa-miR-6755-5p, hsa-miR-6756-5p, hsa-miR-6757-3p, hsa-miR-6757-5p, hsa-miR-6758-5p, hsa-miR-6765-3p, hsa-miR-6766-5p, hsa-miR-6769a-3p, hsa-miR-6770-3p, hsa-miR-6770-5p, hsa-miR-6771-3p, hsa-miR-6777-3p, hsa-miR-6778-3p,
hsa-miR-6778-5p, hsa-miR-6779-5p, hsa-miR-6780a-5p, hsa-miR-6783-5p, hsa-miR-6785-5p, hsa-miR-6787-3p, hsa-miR-6788-5p, hsa-miR-6791-3p, hsa-miR-6791-5p, hsa-miR-6797-5p, hsa-miR-6799-5p, hsa-miR-6801-3p, hsa-miR-6803-5p, hsa-miR-6807-5p, hsa-miR-6810-3p, hsa-miR-6825-5p, hsa-miR-6826-3p, hsa-miR-6827-5p, hsa-miR-6829-3p, hsa-miR-6832-5p, hsa-miR-6835-5p, hsa-miR-6836-3p, hsa-miR-6837-5p, hsa-miR-6838-3p, hsa-miR-6839-5p,
hsa-miR-6841-3p, hsa-miR-6842-3p, hsa-miR-6842-5p, hsa-miR-6845-3p, hsa-miR-6856-5p, hsa-miR-6858-3p, hsa-miR-6858-5p, hsa-miR-6866-5p, hsa-miR-6871-3p, hsa-miR-6873-5p, hsa-miR-6879-5p, hsa-miR-6880-5p, hsa-miR-6883-5p, hsa-miR-6889-3p, hsa-miR-6892-5p, hsa-miR-6894-5p, hsa-miR-7-5p, hsa-miR-708-5p, hsa-miR-7106-5p, hsa-miR-7109-3p, hsa-miR-7110-5p, hsa-miR-7150, hsa-miR-7152-3p, hsa-miR-7153-3p, hsa-miR-7157-5p,
hsa-miR-7159-3p, hsa-miR-744-5p, hsa-miR-761, hsa-miR-766-3p, hsa-miR-767-5p, hsa-miR-769-5p, hsa-miR-7702, hsa-miR-7843-5p, hsa-miR-7854-3p, hsa-miR-8063, hsa-miR-8064, hsa-miR-8065, hsa-miR-8067, hsa-miR-8071, hsa-miR-8073, hsa-miR-8080, hsa-miR-8084, hsa-miR-8485, hsa-miR-873-5p, hsa-miR-874-5p, hsa-miR-876-3p, hsa-miR-877-3p, hsa-miR-877-5p, hsa-miR-885-3p, hsa-miR-887-5p,
hsa-miR-889-3p, hsa-miR-890, hsa-miR-892b, hsa-miR-9-5p, hsa-miR-920, hsa-miR-922, hsa-miR-92a-1-5p, hsa-miR-92a-2-5p, hsa-miR-92a-3p, hsa-miR-92b-3p, hsa-miR-93-3p, hsa-miR-93-5p, hsa-miR-942-5p, hsa-miR-96-5p, hsa-miR-98-3p, hsa-miR-98-5p, hsa-miR-99b-3p
